# diphenylarsinic acid

Organism: Homo sapiens
Source: Harmonizome dataset CTD Gene-Chemical Interactions
Set type: chemical
Association: gene-chemical associations by manual literature curation
Measurement: association by literature curation

Genes (10):
ALDH1A1 CASP3 CCT2 DLG1 GCLC GLS GRIN1 HMOX1 NFE2L2 RPLP0

Link: http://ctdbase.org/detail.go?type=chem&acc=C493087
